Norovirus Hu/GII.g-GII.12/Gunnedah/NSW895P/2010/AU full_polyprotein 1..1701
Homo sapiens, Enrichr library Virus-Host PPI P-HIPSTer 2020

Set type: human proteins that interact, or are predicted to interact, with a virus or viral protein
Resource: http://phipster.org/

Genes (56):
ABL1, APP, ATM, BAG3, BRCA1, CALR, CBX5, CD8A, CDK2, CSNK2A1, CTNNB1, CUL1, CUL3, DIAPH1, ELAVL1, EP300, ESR1, EVL, EZR, F2, FASLG, FN1, GRB2, HSP90AA1, HSP90AB1,
HSPA5, LILRB1, MSN, NPM1, PAICS, PFAS, PLEC, SFN, SQSTM1, SRC, SRPK2, STAT1, STAT3, SUMO2, TAP2, TARS1, TERF1, TERF2, TK1, TP53, TRAF2, TRIB3, VARS1, VCAM1, VCP,
YWHAB, YWHAE, YWHAG, YWHAH, YWHAQ, YWHAZ
